Gene list: GCN2
Organism: Saccharomyces cerevisiae
Source: YeastEnrichr library PPI Hubs BioGRID 2018
Set type: interaction partners of the named gene

Genes (67):
AAR2, BRE5, BRR2, CDC55, CLC1, CMP2, CRM1, DST1, EST1, GCN1, GCN2, GCN20, GCN4, GFD1, HMO1, HRR25, HSL1, HSP82, ISW1, KIN2, KOG1, MAK10, NAB2, NFI1, NHP6A,
NMD5, NOB1, NPR1, PKH1, POL32, PRP31, PRP4, PRP6, PRP8, PUF3, RDS2, RGC1, RPB5, RPL16A, RPL39, RPS22A, RPS22B, RRG9, SAS4, SCH9, SKY1, SLM2, SNF1, SNU114, SNU66,
SPO75, SPT5, SSN8, STM1, SUI2, TEF1, TEF2, TOR1, UBC9, UBP6, UTP21, VTS1, YBL055C, YGR054W, YIH1, YMR1, YRA1
